Organism: Homo sapiens
Source: singleCellBase
Tissue: Intestine

Markers, PMID 31753849 (5):
- CHGA (chromogranin A)
- CHGB (chromogranin B)
- CPE (carboxypeptidase E)
- NEUROD1 (neuronal differentiation 1)
- PYY (peptide YY)

Cell type: Enteroendocrine cells, Intestine
Papers: Single-cell transcriptome analysis reveals differential nutrient absorption functions in Human intestine
